Transcription factor: TBX21 (T-box transcription factor 21) (part 2 of 3)
Species: Homo sapiens
Database: UniBind robust binding sites
Method: ChIP-seq peaks with a well-placed motif match, within 1000 bases of a transcription start site; from most of the collection's experiments

Genes with a site, most supported first, continued:
AAAS, ATP5MC2, HOTAIR, HOXC10, ENSG00000251151, ENSG00000273049, ENSG00000289854, ENSG00000257477, TESPA1, CD63, CD63-AS1, ORMDL2, SARNP, AC025162.2, DGKA, IKZF4, RPS26, AC034102.3, ZC3H10, SMARCC2, AC073896.4, PAN2, STAT2, SPRYD4, BAZ2A,
PTGES3, COXFA4L2, R3HDM2, R3HDM2-DT, GLI1, ARHGAP9, DCTN2, B4GALNT1, CDK4, MARCHF9, METTL1, EEF1AKMT3, ENSG00000257921, TSFM, CTDSP2, USP15, MIR6125, MIRLET7IHG, AC048341.2, MIRLET7I, LINC01465, XPOT, TBK1, AC135279.4, LEMD3,
LOC124902953, CAND1, DYRK2, IFNG, RAP1B, ENSG00000289173, CPM, ENSG00000257818, YEATS4, ENSG00000289283, ZFC3H1, THAP2, RAB21, KRR1, PHLDA1-AS1, ENSG00000257839, NAP1L1, OSBPL8, ENSG00000257526, RPL7P43, E2F7, PPP1R12A, PPP1R12A-AS1, METTL25, CCDC59,
RLIG1, AC010201.3, POC1B-GALNT4, ATP2B1, ATP2B1-AS1, ENSG00000245904, BTG1, MRPL42, CRADD, PLXNC1, AC073655.3, AC073655.2, NDUFA12, NR2C1, VEZT, FGD6, HAL, ENSG00000257878, ELK3, ENSG00000287454, AC007513.1, CFAP54, LINC02453, SLC25A3, ENSG00000202249,
RNU6-172P, DRAM1, RPL9P24, PMCH, ENSG00000281344, IGF1, UQCC6, NFYB, SLC41A2, APPL2, AC078874.1, POLR3B, PWP1, SART3, MIR4496, SSH1, ALKBH2, KCTD10, GLTP, AC007834.1, TCHP, GIT2, ATP2A2, ENSG00000289311, ARPC3,
GPN3, FAM216A, TCTN1, HVCN1, PHETA1, LINC02356, MAPKAPK5, MAPKAPK5-AS1, ENSG00000292259, ERP29, TMEM116, RPL6, OAS1, OAS3, DDX54, RITA1, MED13L, MAP1LC3B2, SPRING1, RNFT2, TESC, ENSG00000258285, RFC5, PRKAB1, PRKAB1-AS1,
BICDL1, RAB35, RAB35-AS1, RPLP0, PXN-AS1, RNU4-2, TRIAP1, GATC, NRAV, COQ5, AC069234.1, OASL, RNF34, ORAI1, ENSG00000286586, PSMD9, ENSG00000256950, AC069503.4, CFAP251, CLIP1, ENSG00000289831, RSRC2, KNTC1, HCAR2, DENR,
CCDC62, ENSG00000280138, SBNO1, MIR8072, RILPL2, SNRNP35, GTF2H3, EIF2B1, ATP6V0A2, ENSG00000250091, UBC, MIR5188, BRI3BP, AC079949.1, AC079949.2, AC079949.5, ENSG00000279500, SFSWAP, EP400, NOC4L, DDX51, AC148477.4, FBRSL1, PXMP2, POLE,
ENSG00000256632, PGAM5, ANKLE2, GOLGA3, CHFR, ENSG00000236617, ZNF84, ZNF84-DT, ZNF891, ZNF10, ENSG00000256825, ZNF268, ZMYM5, AL355001.2, IL17D, AL161772.1, MIPEPP3, LOC101928764, MICU2, FGF9, ENSG00000289860, MIPEP, PCOTH, SPATA13, ATP12A,
CPAP, MTMR6, LNX2, ENSG00000186184, ENSG00000261485, SLC7A1, LINC00385, LINC00426, HMGB1, ALOX5AP, HSPH1, B3GLCT, FRY, AL138708.1, BRCA2, ZAR1L, N4BP2L1, N4BP2L2, ENSG00000288767, ALG5, PROSER1, NHLRC3, ENSG00000230710, MRPS31, KBTBD6,
KBTBD6-DT, KBTBD7, NAA16, VWA8, VWA8-AS1, DGKH, AKAP11, ENSG00000233259, DNAJC15, MIR8079, AL589745.2, NUFIP1, GPALPP1, RN7SL288P, LCP1, LRRC63, ESD, SUCLA2, NUDT15, MED4, RCBTB2, AL157813.1, ENSG00000289900, CYSLTR2, FNDC3A,
AL161421.1, CDADC1, ENSG00000288743, CAB39L, SETDB2, TRIM13, MIR3613, ENSG00000277752, DLEU2, ENSG00000276089, RNASEH2B, ENSG00000233672, GUCY1B2, RPS4XP16, NEK3, MRPS31P5, SUGT1, SUGT1-DT, TDRD3, DIS3, PIBF1, KLF12, UCHL3, ENSG00000261553, LMO7,
LMO7-AS1, SLAIN1, MIR3665, MIR17HG, TGDS, STK24, ENSG00000224418, GPR183, ENSG00000285448, TM9SF2, ENSG00000280734, ENSG00000203441, CLYBL, GGACT, TMTC4, ENSG00000289594, TPP2, TEX30, BIVM, POGLUT2, BIVM-ERCC5, ARGLU1, ENSG00000272274, ABHD13, LIG4,
ENSG00000229152, ARHGEF7, AL353704.1, ATP11A, ENSG00000274922, PCID2, CUL4A, TFDP1, RASA3, CDC16, MIR548AR, UPF3A, PIP4P1, PNP, AL355075.3, ENSG00000259060, ANG, RNASE6, ZNF219, HNRNPC, CHD8, TRAV22, TRAV31, TRAJ39, ENSG00000259003,
ABHD4, AC243965.2, LRP10, ENSG00000280129, C14orf93, BCL2L2, PABPN1, DHRS4L2, DHRS4-AS1, CARMIL3, EMC9, IPO4, AL136295.17, TM9SF1, ENSG00000288820, AL136295.6, MDP1, ENSG00000260669, GMPR2, NEDD8, NEDD8-MDP1, TINF2, ENSG00000289979, RABGGTA, AL096870.6,
AL096870.8, CIDEB, LTB4R, LTB4R2, SDR39U1, ENSG00000258744, GZMB, HECTD1, HEATR5A, HEATR5A-DT, NUBPL, ENSG00000257155, BAZ1A-AS1, ENSG00000151327, PPP2R3C, PRORP, ENSG00000258790, SEC23A, SEC23A-AS1, GEMIN2, TRAPPC6B, PNN, PNN-AS1, MIA2, MIA2-AS1,
FBXO33, LOC105370460, FKBP3, FANCM, MIS18BP1, RPS29, RN7SL1, RPL36AL, MGAT2, DNAAF2, POLE2, KLHDC2, RN7SL2, AL627171.1, ENSG00000282885, ARF6, ENSG00000289531, VCPKMT, MAP4K5, ATL1, SAV1, ENSG00000289866, ENSG00000288855, FRMD6, ENSG00000258537,
RTRAF, PTGDR, ENSG00000261208, PTGER2, ENSG00000289424, ERO1A, STYX, GNPNAT1, GNPNAT1-DT, DDHD1, DDHD1-DT, CDKN3, GMFB, ENSG00000285774, GCH1, SOCS4, WDHD1, MAPK1IP1L, LGALS3, FBXO34, FBXO34-AS1, PELI2, AL138995.1, TMEM260, AP5M1,
EXOC5, NAA30, PSMA3, ARID4A, PSMA3-AS1, TOMM20L, ENSG00000258658, TIMM9, KIAA0586, PPM1A, MNAT1, CDC50B, PRKCH, ENSG00000258989, HIF1A, ENSG00000258777, ENSG00000258964, LOC124900352, PPP2R5E, ENSG00000261242, ESR2, AL161756.1, AKAP5, ZBTB25, ZBTB1,
HSPA2, HSPA2-AS1, PPP1R36, PLEKHG3, ENSG00000289290, FNTB, AL355076.2, FUT8, ENSG00000276116, ATP6V1D, EIF2S1, AL133313.1, DCAF5, SRSF5, COX16, MED6, MAP3K9, MAP3K9-DT, AC004817.3, ENSG00000269945, ZFYVE1, ENSG00000133961, AC005280.2, ENSG00000285006, ACOT2,
MIDEAS, LINC02274, BBOF1, ENTPD5, ALDH6A1, LIN52, SYNDIG1L, LTBP2, YLPM1, ACYP1, TMED10, AL691403.2, TGFB3, ANGEL1, IRF2BPL, AC007686.3, LINC02288, ALKBH1, SLIRP, CEP128, GTF2A1, GTF2A1-AS1, GALC, GPR65, TDP1,
NRDE2, ENSG00000275198, ENSG00000287663, RPS6KA5, GPR68, ENSG00000258446, CCDC88C-DT, PPP4R3A, GOLGA5, BTBD7, UNC79, GLRX5, SNHG10, PAPOLA, ENSG00000260806, VRK1, LINC02325, LINC01550, CCNK, SETD3, CYP46A1, YY1, SLC25A29, LINC02314, ENSG00000258404,
PPP2R5C, ENSG00000289049, ENSG00000259088, AL118558.3, ENSG00000289482, DYNC1H1, HSP90AA1, RCOR1, TRAF3, TRMT61A, ENSG00000260285, BAG5, COA8, ENSG00000256500, KLC1, ZFYVE21, XRCC3, ATP5MJ, INF2, ENSG00000279140, CDCA4, CRIP1, ENSG00000257341, TEDC1, IGHV6-1,
IGHV1-2, IGHV1-3, IGHV7-4-1, IGHV1-14, IGHV1-17, IGHV1-18, IGHV1-24, IGHV4-34, IGHV7-34-1, IGHV4-39, IGHV1-45, IGHV1-46, IGHV1-58, IGHV1-69, IGHV3-71, ENSG00000259337, ATP10A, ARHGAP11B-DT, ARHGAP11B, ARHGAP11A, ENSG00000262728, ARHGAP11A-SCG5, AC009268.3, KATNBL1, SLC12A6,
LPCAT4, ZNF770, DPH6, DPH6-DT, TSLIG3B, RASGRP1, ENSG00000175779, GPR176, BMF, RPLP0P10, AC013356.3, RMDN3, DNAJC17, ZFYVE19, ENSG00000251161, CHAC1, INO80, OIP5, NUSAP1, TYRO3, ENSG00000259838, LOC105370791, SPTBN5, LOC105370792, HAUS2,
LRRC57, ENSG00000285942, CCNDBP1, AC068724.1, LOC124903478, GOLM2, ENSG00000289277, CTDSPL2, ENSG00000259595, EIF3J, EIF3J-DT, SPG11, COXFA4L3, BLOC1S6, ENSG00000260170, SQOR, SHC4, EID1, GALK2, COPS2, ENSG00000259467, DTWD1, FAM227B, SLC27A2, GABPB1,
ENSG00000244879, GABPB1-IT1, USP8, AC084756.1, SPPL2A, LYSMD2, MAPK6, LEO1, MAPK6-DT, GNB5, ENSG00000259577, ARPP19, RSL24D1, RAB27A, AC018926.2, PIGB, PIGBOS1, CCPG1, PIERCE2, DNAAF4, DNAAF4-CCPG1, NEDD4, LINC03065, ADAM10, ENSG00000286897,
SLTM, GTF2A2, BNIP2, ENSG00000259238, ANXA2, ICE2, RORA-AS1, RORA, AC009560.1, VPS13C, ENSG00000259251, TLN2, LACTB, USP3-AS1, HERC1, PPIB, CSNK1G1, TRIP4, SPG21, MTFMT, SLC51B, CLPX, SLC24A1, INTS14, TIPIN,
MAP2K1, SNAPC5, MIR4512, ZWILCH, RPL4, SMAD3, ENSG00000259347, AAGAB, IQCH, MAP2K5, MAP2K5-DT, CLN6, ENSG00000260007, MIR4312, PAQR5, TLE3, PARP6, ADPGK, ADPGK-AS1, SEMA7A, AC100835.1, CLK3, MIR4513, CPLX3, ULK3,
COX5A, RPP25, PRMT2IP, SIN3A, AC105137.2, PTPN9, SNUPN, IMP3, LOC101929408, UBE2Q2, FBXO22, ETFA, SCAPER, HMG20A, PEAK1, TBC1D2B, SH2D7, SKIC8, AC090607.5, MORF4L1, CTSH, AC015871.7, BCL2A1, ENSG00000277782, MEX3B,
AP3B2, C15orf40, ENSG00000260608, ENSG00000288850, ZSCAN2, WDR73, PDE8A, ENSG00000291212, KLHL25, MRPS11, MRPL46, ENSG00000259699, FANCI, POLG, POLG-DT, AP3S2, GDPGP1, CIB1, ENSG00000284626, NGRN, ENSG00000275674, IQGAP1, AC018946.1, LINC01585, RN7SL363P,
MAN2A2, RCCD1, ENSG00000258384, SLCO3A1, FAM174B, AC106028.2, AC106028.4, MIR3175, MCTP2, NR2F2, IGF1R, ENSG00000259424, TTC23, LRRC28, ADAMTS17, SPATA41, CHSY1, SELENOS, SNRPA1, SNRPA1-DT, TM2D3, ENSG00000289028, TARS3, ENSG00000226942, LUC7L,
AXIN1, RAB40C, RHOT2, ANTKMT, CIAO3, LMF1, AC009041.1, UBE2I, AC120498.9, UQCC4, CLCN7, CRAMP1, IFT140, JPT2, MRPS34, EME2, RPS2, ENSG00000255198, SNORA78, TBL3, ENSG00000277602, ZNF598, NTHL1, TSC2, MLST8,
E4F1, ABCA3, ABCA17P, ATP6V0C, ENSG00000259784, AMDHD2, CEMP1, KCTD5, ENSG00000279901, SRRM2, SRRM2-AS1, ELOB, AC092117.1, FLYWCH1, LOC124900372, LOC124903629, ZNF200, LINC00921, ENSG00000290183, ZNF174, ZSCAN32, TRAP1, TFAP4, CDIP1, UBALD1,
ENSG00000140650, TMEM186, CARHSP1, CARHSP1-DT, USP7, HAPSTR1, NUBP1, ENSG00000289073, CIITA, TXNDC11, ENSG00000262420, GSPT1, ENSG00000241641, CPPED1, ARL6IP1, ENSG00000260342, SMG1, ENSG00000260352, CCP110, THUMPD1, LDAF1, DNAH3, SMG1P3, ENSG00000258186, METTL9,
EEF2K, POLR3E, COG7, LOC124903667, GGA2, RBBP6, KDM8, CLN3, ENSG00000261832, AC145285.6, SH2B1, AC133550.3, LAT, QPRT, SPN, C16orf54, KIF22, MAZ, AC009133.4, AC009133.2, ENSG00000280607, CDIPT, CDIPTOSP, AC120114.2, SEZ6L2,
ASPHD1, LOC112694756, ALDOA, AC093512.1, CD2BP2, ENSG00000260219, DCTPP1, SEPHS2, PRR14, SRCAP, SRCAP-AS1, BCL7C, MIR762, ORAI3, ENSG00000261487, VKORC1, ENSG00000255439, FUS, ITGAM, ZNF843, ARMC5, AC026471.1, ZNF267, HDIP1, PHKB,
ITFG1, SIAH1, LOC105371240, CNEP1R1, AC007610.2, TENT4B, LOC124900375, ENSG00000260031, BRD7, AC007493.2, CYLD, CYLD-AS1, MIR3181, CHD9, RBL2, AKTIP, ENSG00000288801, RPGRIP1L, FTO, IRX5, ENSG00000289307, AC026461.3, NUP93, NUP93-DT, CIAPIN1,
COQ9, POLR2C, ENSG00000260828, LOC388282, GINS3, AC009118.2, CNOT1, BEAN1-AS1, TK2, CKLF, CKLF-CMTM1, TRADD, FHOD1, ATP6V0D1, ATP6V0D1-DT, CTCF, LOC100505942, CENPT, THAP11, ENSG00000261884, DPEP2, DUS2, DDX28, NFATC3, SLC7A6OS,
PRMT7, ENSG00000279693, ZFP90, TANGO6, SNTB2, PDF, NIP7, COG8, TERF2, NFAT5, MIR1538, EXOSC6, AARS1, DDX19B, DDX19A, DDX19A-DT, VAC14, CMTR2, LOC102723786, ZNF23, ENSG00000247324, PHLPP2, AP1G1, ATXN1L, ZNF821,
AC009127.1, ZFHX3-AS1, LINC01572, PSMD7, PSMD7-DT, GLG1, RFWD3, TMPOP2, MLKL, ZNRF1, MON1B, AC027279.1, MAF, DYNLRB2, ENSG00000259867, LINC01227, CDYL2, CMC2, CENPN, ENSG00000286221, ATMIN, ENSG00000260213, CMIP, ENSG00000279681, ENSG00000197943,
MBTPS1, ENSG00000260018, MEAK7, COTL1, ZDHHC7, GSE1, COX4I1, EMC8, ENSG00000268804, FBXO31, MAP1LC3B, ZCCHC14, ZCCHC14-DT, KLHDC4, SLC7A5, BANP, SNAI3, CTU2, APRT, ACSF3, ZNF778, ZNF778-DT, AC092120.1, ENSG00000197912, CHMP1A,
SPATA33, CDK10, LINC02166, SPATA2L, VPS9D1, ZNF276, MC1R, LIAT1, GLOD4, MRM3, TIMM22, CRK, INPP5K, PITPNA-AS1, RPA1, SMYD4, OVCA2, AC090617.10, HIC1, ENSG00000262810, SGSM2, TSR1, ENSG00000289388, CCDC92B, HASPIN,
NCBP3, ATP2A3, ZZEF1, CYB5D2, UBE2G1, SPNS3, AC127521.1, MED11, VMO1, PSMB6, CHRNE, RNF167, SLC25A11, PFN1, ZNF232, ZNF232-AS1, ZNF594, ZNF594-DT, C1QBP, DHX33, ENSG00000262099, NLRP1, ENSG00000215067, RNASEK, RNASEK-C17orf49,
MIR497, MIR195, DLG4, EIF5A, GPS2, NEURL4, ENSG00000224647, TMEM102, AC113189.1, SENP3, EIF4A1, ENSG00000264772, MPDU1, MPDU1-AS1, CYB5D1, NAA38, CHD3, RNF227, PER1, ENSG00000263620, MIR4521, LINC00324, CTC1, PIK3R5, PIK3R5-DT,
GAS7, SCO1, ADPRM, AC005277.2, AC005224.1, TTC19, ZSWIM7, SNHG29, ENSG00000277108, LINC02090, PLD6, FLCN, ENSG00000264187, COPS3, ENSG00000290056, RASD1, PEMT, AC020558.1, RAI1, ENSG00000280198, GID4, ATPAF2, ALKBH5, LLGL1, SMCR8,
TOP3A, ENSG00000154874, ENSG00000291090, AC107982.2, B9D1, AC124066.1, MAPK7, ULK2, AC015726.2, USP22, NATD1, AC233702.7, AC061975.1, ENSG00000264029, TNFAIP1, IFT20, NEK8, TRAF4, AC010761.2, AC010761.5, ERAL1, FAM222B, FLOT2, AC024267.6, DHRS13,
LOC101927018, ENSG00000263709, MYO18A, SSH2, AC023389.1, BLMH, CPD, GOSR1, CRLF3, ATAD5, RAB11FIP4, LRRC37B, ENSG00000264300, C17orf75, ZNF207, MIR632, AC079336.1, AC079336.4, ENSG00000279781, MYO1D, MYO1D-DT, SPACA3, RAD51D, SLFN11, SLFN13,
SLFN12L, 7SK, CCL3-AS1, CCL4, CCL4L2, MIR4734, AC006449.6, ENSG00000279119, RPL23, SNORA21, LASP1, RDM1P5, RPL19, ENSG00000265460, CDK12, STARD3, MIEN1, ZPBP2, LRRC3C, AC090844.2, CDC6, SMARCE1, AC073508.3, EIF1, ACLY,
KCNH4, PSMC3IP, AC067852.5, TUBG1, RETREG3, PLEKHH3, VPS25, PSME3, RPL27, LINC00910, RNU6-1137P, MEOX1, TMEM101, HDAC5, HROB, TMUB2, ASB16-AS1, ATXN7L3, SLC25A39, LOC124904009, FAM171A2, GPATCH8, CCDC43, ENSG00000279879, KIF18B,
ENSG00000267334, NMT1, DCAKD, ACBD4, HEXIM1, AC142472.1, HEXIM2, ENSG00000224505, FMNL1, ENSG00000267121, ENSG00000262879, CDC27, ENSG00000263293, KPNB1, TBKBP1, OSBPL7, SP2, ENSG00000264920, NFE2L1, NFE2L1-DT, CBX1, SNX11, SKAP1, CALCOCO2, LOC124900395,
ENSG00000248895, ATP5MC1, UBE2Z, ENSG00000248278, LOC124904116, AC091180.3, SPOP, SLC35B1, AC015795.1, FAM117A, AC009720.1, PDK2, RSAD1, LUC7L3, TOB1, TOB1-AS1, SPAG9, DGKE, C17orf67, TRIM25, AC015912.3, MSI2, ENSG00000286732, CUEDC1, AC015813.4,
SRSF1, ENSG00000266086, ENSG00000279069, DYNLL2, DYNLL2-DT, MKS1, LPO, LOC105371841, HSF5, MTMR4, ENSG00000289147, LOC124904154, ENSG00000290039, RAD51C, TEX14, IGBP1C, TRIM37, LOC124904039, PRR11, DHX40, MIR21, ENSG00000267318, LOC100996660, AC025048.7, USP32,
BCAS3, RPL23AP74, BCAS3-AS1, AC005884.2, BRIP1, INTS2, ENSG00000265262, CYB561, TACO1, ENSG00000270587, ENSG00000279369, STRADA, CCDC47, DDX42, SMARCD2, TCAM1P, AC005803.1, TEX2, CEP95, ENSG00000271779, ARHGAP27P1-BPTFP1-KPNA2P3, MIR6080, ENSG00000291117, CEP112, HELZ,
ENSG00000266473, RN7SL756P, BPTF, AMZ2, AC005332.4, ENSG00000290793, PRKAR1A, MAP2K6, LINC00469, KIF19, CD300A, NAT9, SLC38A12, CDR2L, MRPL58, NT5C, ENSG00000279035, NUP85, MIF4GD, MIF4GD-DT, SLC25A19, H3-3B, UNK, MIR4738, UNC13D,
TRIM47, TRIM65, AC087289.2, SRP68, SNHG16, AC015802.4, SNORD1B, LOC105274304, MFSD11, SRSF2, MIR636, RNU6-97P, SEC14L1, BIRC5, ENSG00000267676, SOCS3, SOCS3-DT, PGS1, CYTH1, CBX4, LINC01979, GAA, EIF4A3, ENSG00000279259, SLC26A11,
SGSH, RNF213, ACTG1, ENSG00000289182, FAAP100, NPLOC4, TSPAN10, HGS, ARL16, AC139530.1, ENSG00000262660, MRPL12, P4HB, ANAPC11, ALYREF, ASPSCR1, DCXR, DCXR-DT, DUS1L, FASN, CCDC57, AC132938.2, CYBC1, FOXK2, TBCD,
AC130371.1, METRNL, USP14, TYMS, ENSG00000176912, AP001178.1, YES1, AP000894.4, SMCHD1, CBX3P2, MYL12B, MYL12-AS1, TGIF1, ENSG00000262001, RAB12, NDUFV2, ENSG00000265257, ENSG00000288939, TWSG1, TWSG1-DT, AP001033.3, ENSG00000266891, NAPG, ENSG00000263682, CHMP1B,
MPPE1, AP001269.4, RNU6-324P, PRELID3A, CEP76, PSMG2, PTPN2, ENSG00000267570, ENSG00000267239, LDLRAD4, AP005131.2, RNMT, MIMS1, RNU6-316P, ESCO1, SNRPD1, RBBP8, AC090912.1, MIR4741, RMC1, NPC1, ANKRD29, ENSG00000266520, TAF4B, MAPRE2,
ENSG00000267797, RPRD1A, ELP2, SLC39A6, ENSG00000288917, TPGS2, KIAA1328, PIK3C3, SETBP1-DT, SETBP1, SLC14A1, EPG5, ATP5F1A, HAUS1, ARK2N, PIAS2, KATNAL2, ENSG00000267764, SMAD7, AC044840.1, C18orf32, AC100778.3, MIR1539, ME2, SMAD4,
ENSG00000289868, LINC01630, MBD2, RAB27B, TXNL1, WDR7, NARS1, ATP8B1-AS1, AC105105.1, PMAIP1, ZCCHC2, AC064801.1, KDSR, KDSR-DT, TMX3, AC040896.1, CD226, RTTN, LOC105372180, SOCS6, TIMM21, FBXO15, CNDP2, CCND3P2, AC114341.2,
TXNL4A, MADCAM1, TPGS1, GZMM, BSG, ENSG00000267751, POLRMT, PTBP1, MED16, RNU6-9, TMEM259, RNU6-2, POLR2E, SBNO2, ATP5F1D, MIDN, ENSG00000288704, CIRBP, CIRBP-AS1, FAM174C, NDUFS7, DAZAP1, ADAMTSL5, UQCR11, ENSG00000267059,
AC012615.1, MKNK2, IZUMO4, MOB3A, DOT1L, PLEKHJ1, SF3A2, MIR6789, OAZ1, ENSG00000273734, PEAK3, SPPL2B, LSM7, LMNB2, GADD45B, RNU6-993P, MIR7850, GNA15-DT, NFIC, DOHH, FZR1, HMG20B, CACTIN, TJP3, MATK,
DAPK3, EEF2, PIAS4, ZBTB7A, YJU2, ENSG00000280247, UBXN6, AC011498.1, TIPE1, UHRF1, RPL36, HSD11B1L, MICOS13, CATSPERD, LONP1, NRTN, NDUFA11, ENSG00000267314, ENSG00000267740, VMAC, RANBP3, RANBP3-DT, RFX2, MLLT1, SLC25A23,
SH2D3A, ARHGEF18, PNPLA6, ENSG00000268614, TRAPPC5, SNAPC2, TIMM44, AC010336.8, ELAVL1, ENSG00000289255, RAB11B, RAB11B-AS1, ZNF414, MYO1F, ZNF558, MBD3L1, AC008734.2, ZNF426, ZNF426-DT, ZNF561, ZNF561-AS1, ENSG00000196605, OLFM2, ANGPTL6, P2RY11,
EIF3G, DNMT1, ICAM1, KEAP1, SLC44A2, TMED1, C19orf38, CARM1, YIPF2, TIMM29, SMARCA4, LDLR, PRKCSH, ODAD3, ZNF653, ENSG00000267477, ECSIT, ZNF441, ZNF700, ENSG00000267179, ENSG00000196826, ZNF564, TRIR, AC018761.3, AC018761.2,
RNASEH2A, DNASE2, AC020934.2, SYCE2, MIR5695, RAD23A, STX10, IER2, AC011446.3, YJU2B, C19orf53, AC008686.1, BRME1, CC2D1A, IL27RA, AC022098.2, MISP3, MIR1199, ENSG00000141858, ASF1B, ADGRL1-AS1, ADGRE5, DNAJB1, NDUFB7, WIZ,
MIR1470, RASAL3, RAB8A, ENSG00000269243, CIB3, AP1M1, AC020911.3, CHERP, AC008764.6, SLC35E1, LOC105372295, MED26, ENSG00000141979, AC020908.1, USE1, MRPL34, MVB12A, AC010319.3, PGLS, PGLS-DT, COLGALT1, RPL21P130, FCHO1, RPL18A, SLC5A5,
CCDC124, ARRDC2, LSM4, SSBP4, AC010335.1, ELL, UPF1, PBX4, BNIP3P39, UQCRFS1, UQCRFS1-DT, POP4, PLEKHF1, C19orf12, ENSG00000289030, URI1, PDCD5, NUDT19, ENSG00000267475, ENSG00000289378, CEBPA, CEBPA-DT, LSM14A, UBA2, LOC124904695,
ZNF599, GRAMD1A, ENSG00000269303, RN7SL491P, ENSG00000288731, ENSG00000289246, HAUS5, HAUS5-DT, IGFLR1, LIN37, NFKBID, ENSG00000267786, WDR62, THAP8, TBCB, POLR2I, ENSG00000279504, ZNF566, ZNF566-AS1, ZNF382, ZNF829, ZNF568, ZNF585B, TSLIG3C, MAP4K1,
EIF3K, ACTN4, CAPN12, HNRNPL, AC011455.1, ENSG00000288919, ZFP36, PLEKHG2, SUPT5H, EID2, ENSG00000269188, LGALS17A, ENSG00000187534, PSMC4, HNRNPUL1, TGFB1, DMAC2, AC243960.3, CEACAM21, AC243960.1, AC243967.3, ARHGEF1, DEDD2, GSK3A, ENSG00000279539,
ERF, ENSG00000268643, CIC, MEGF8, ENSG00000213904, IRGQ, ZNF155, ZNF284, ZNF224, TOMM40, ENSG00000267282, CLPTM1, ENSG00000267348, PPP1R37, NKPD1, ERCC1, VASP, EML2-AS1, ENSG00000279407, SIX5, DMWD, IRF2BP1, MYPOP, PPP5C, ZC3H4,
SAE1, MIR3190, MIR3191, BBC3, CCDC9, AC008532.1, NAPA, BICRA, BICRA-AS2, LIG1, ZSWIM9, SYNGR4, TMEM143, GRWD1, SPHK2, RPL18, DBP, SEC1P, GYS1, RUVBL2, SNRNP70, PPFIA3, C19orf73, PTH2, GFY,
FLT3LG, ENSG00000273189, RPL13A, RPS11, RCN3, SCAF1, PTOV1, PTOV1-AS1, IL4I1, ATF5, NUP62, VRK3, ZNF473, NAPSB, NR1H2, JOSD2, CTU1, AC063977.6, MIR8074, ENSG00000269403, NKG7, LIM2, SIGLEC6, PPP2R1A, ZNF836,
ENSG00000267827, AC010320.1, ZNF83, LOC122539214, ZNF160, MYADM, ENSG00000249189, LAIR1, KIR3DX1, ENSG00000235181, KIR2DL4, ENSG00000243494, PPP6R1, HSPBP1, KMT5C, AC020922.4, RPL28, UBE2S, ZNF628, ENSG00000269859, ZNF865, ZNF581, ZNF580, EPN1, AC008735.2,
ZNF444, ZNF543, ZNF547, TRAPPC2B, ENSG00000268133, ENSG00000268533, ZNF773, ZNF550, ZNF416, ZNF417, ENSG00000269476, ZNF274, ZNF497, ENSG00000252211, ENSG00000268230, ENSG00000269054, LINC02560, ZNF324B, ZNF446, AC012313.7, SLC27A5, AC012313.9, ZBTB45, CHMP2A, MZF1,
RPL23AP79, SH3YL1, ACP1, ENSG00000290112, RNASEH1, RNASEH1-DT, ENSG00000286905, RPS7, LOC124907726, RSAD2, CMPK2, AC017076.1, ENSG00000230515, ENSG00000289191, ENSG00000236008, ITGB1BP1, YWHAQ, RRM2, SLC66A3, LOC100506405, AC012456.2, LPIN1, TRIB2, AC009486.1, AC009486.2,
SMC6, GEN1, RDH14, LINC01376, MIR4757, WDR35, WDR35-DT, PUM2, HS1BP3, TDRD15, SF3B6, FAM228B, CENPO, PTRHD1, DNMT3A, DTNB, SLC35F6, CENPA, AGBL5, AGBL5-AS1, OST4, KHK, SLC5A6, ATRAID, GTF3C2,
GTF3C2-AS2, PPM1G, NRBP1, IFT172, BABAM2, RBKS, ENSG00000277035, FOSL2-AS1, AC104695.3, ENSG00000227938, PPP1CB, LOC100505774, SPDYA, AC097724.1, TRMT61B, CLIP4, LBH, BIRC6, STRN, GPATCH11, LINC03063, CDC42EP3, RMDN2, RNU6-951P, TTC39DP,
THUMPD2, ENSG00000227028, COX7A2L, AC010883.3, ZFP36L2, LINC01126, AC010883.1, LRPPRC, ENSG00000288707, PREPL, CAMKMT, SRBD1, PRKCE, TTC7A, MCFD2, CALM2, ENSG00000273269, MSH2, FBXO11, LOC100506235, PPP1R21, ENSG00000272663, PSME4, ACYP2, ENSG00000289065,
SPTBN1, EML6, RTN4, RPS27A, CLHC1, CCDC88A, RNU6-634P, PPP4R3B-DT, PPP4R3B, PUS10, PEX13, SANBR, AHSA2P, XPO1, LOC100422418, LOC107985767, ENSG00000289855, EHBP1, UGP2, ENSG00000289943, ENSG00000270354, SERTAD2, ENSG00000288986, LINC01800, SLC1A4,
ACTR2, ENSG00000273763, LOC105369167, VTRNA2-2P, PPP3R1, AC017083.1, PPP3R1-AS1, PLEK, ENSG00000203395, APLF, FBXO48, ARHGAP25, LINC01890, ANTXR1, GFPT1, ANXA4, GMCL1, MXD1, PCBP1-AS1, AC016700.3, C2orf42, RN7SL160P, TEX261, LOC105374796, ENSG00000258881,
NAGK, AC007881.3, ZNF638, ENSG00000289463, SFXN5, RAB11FIP5, AC010913.1, PRADC1, ALMS1, ENSG00000285068, TPRKB, STAMBP, DGUOK, SLC4A5, MOGS, AC005041.5, MRPL53, AUP1, HTRA2, LOC102724497, MRPL19, GCFC2, AC005034.6, RPL37P10, SUCLG1,
ENSG00000289076, TMSB10, TGOLN2, ENSG00000290110, CAPG, MAT2A, PARTICL, GGCX, VAMP8, VAMP5, USP39, C2orf68, GNLY, RNU2-63P, LOC105374852, AC012307.1, STARD7, ENSG00000204685, SNRNP200, AC021188.1, NCAPH, LOC105373496, CNNM3, ENSG00000289135, ANKRD39,
SEMA4C, ACTR1B, LOC124900516, ZAP70, INPP4A, TSGA10, LIPT1, ENSG00000273155, MITD1, MRPL30, TXNDC9, EIF5B, AFF3, CNOT11, MAP4K4, IL1R1, IL18R1, IL18RAP, GCC2, LIMS1, RANBP2, NPHP1, MTLN, BUB1, LOC105373554,
BCL2L11, TMEM87B, AC093675.1, ZC3H6, TTL, SLC20A1, ENSG00000237753, CKAP2L, ENSG00000234174, SLC35F5, DDX18, ENSG00000226856, DBI, C2orf76, CLASP1, NIFK-AS1, ENSG00000279721, NIFK, AC012508.1, AC012508.2, LOC105373604, ERCC3, AC068282.1, MAP3K2, MAP3K2-DT,
AC068282.2, WDR33, POLR2D, UGGT1, ENSG00000289982, SMPD4, MZT2B, ENSG00000226886, CCNT2, ENSG00000224043, RAB3GAP1, R3HDM1, ZRANB3, UBXN4, SPOPL, ENSG00000228043, ZEB2-AS1, MMADHC, MMADHC-DT, NR4A2, GALNT5, ERMN, UPP2, ACVR1, RBMS1,
MIR4785, PSMD14-DT, GALNT3, AC009495.3, DHRS9, PPIG, PHOSPHO2, CFAP210, ENSG00000213160, SSB, METTL5, DCAF17, METTL8, DYNC1I2, METAP1D, DLX2, DLX2-DT, PDK1, ENSG00000225205, CDCA7, SP3, ENSG00000289296, AC016737.2, ATF2, MIR933,
AC096649.1, MTX2, LINC01116, LINC01117, HNRNPA3, AC079305.3, MIR4444-1, NFE2L2, AC079305.1, AGPS, AGPS-DT, FKBP7, PLEKHA3, CWC22, ENSG00000234663, ITGA4, DNAJC10, ZC3H15, ITGAV, WDR75, ENSG00000288866, ANKAR, OSGEPL1, OSGEPL1-AS1, INPP1,
NEMP2, NEMP2-DT, AC006460.1, AC005540.1, STAT1, NABP1, ENSG00000288900, ENSG00000274845, SLC39A10, DNAH7, STK17B, HECW2, PGAP1, SF3B1, COQ10B, C2orf69, LOC101927687, TYW5, MAIP1, SGO2, BZW1, BZW1-AS1, CLK1, NDUFB3, HYCC2,
MTND5P25, CASP8, ENSG00000289698, SUMO1, SNORD70B, MTCO1P54, CARF, WDR12, NBEAL1, ABI2, AC080075.1, CTLA4, SNORD51, SNORA41, snoZ196, KLF7, MIR7845, CREB1, ENSG00000223725, METTL21A, PLEKHM3, BARD1, SNHG31, ATIC, LOC102724849,
PECR, TMEM169, LINC01280, ENSG00000233143, ARPC2, AAMP, PNKD, TMBIM1, CATIP, USP37, CNOT9, TTLL4, STK16, GLB1L, TUBA4A, TUBA4B, EPHA4, FARSB, WDFY1, ENSG00000286239, MRPL44, CUL3, MFF, MFF-DT, SP140,
SP110, LINC01907, CAB39, RNU6-268P, ENSG00000230385, ENSG00000235013, NUCLEOLIN, LINC00471, NMUR1, PTMA, DIS3L2, EIF4E2, TIGD1, MIR5001, EFHD1, ATG16L1, ARL4C, AC093915.1, COPS8, COPS8-DT, ASB1, AC016999.1, AC079612.2, ANKMY1, DUSP28,
RNPEPL1, GPR35, HDLBP, SEPTIN2, DTYMK, ING5, D2HGDH, AC114730.1, ENSG00000289556, SOX12, NRSN2-AS1, TRIB3, RBCK1, CSNK2A1, SRXN1, FAM110A, PSMF1, AL110114.1, SDCBP2, SDCBP2-AS1, SNRPB, IDH3B, ENSG00000228293, PTPRA, LZTS3,
ENSG00000289183, CDC25B, AP5S1, PANK2, ENSG00000229539, AL133396.2, PCNA, CDS2, RPS18P1, GPCPD1, TRMT6, MCM8, ENSG00000286235, CRLS1, MCM8-AS1, TMX4, ENSG00000229766, ENSG00000182621, SNAP25, SNAP25-AS1, AL050403.2, SNRPB2, AL034428.1, RRBP1, ENSG00000212555
